Set: azurophil granule
Species: Homo sapiens
Database: Harmonizome dataset GO Cellular Component Annotations 2015
Description: Primary lysosomal granule found in neutrophil granulocytes. Contains a wide range of hydrolytic enzymes and is released into the extracellular fluid. (Gene Ontology, GO_0042582)
Link: http://amigo.geneontology.org/amigo/term/GO:0042582
Set type: cellular component

Genes (8):
- STXBP2 (syntaxin binding protein 2)
- OLFM4 (olfactomedin 4)
- STX3 (syntaxin 3)
- MPO (myeloperoxidase)
- SNAP23 (synaptosome associated protein 23)
- ANXA11 (annexin A11)
- AZU1 (azurocidin 1)
- STX7 (syntaxin 7)
